# RNA repair

Organism: Rattus norvegicus
Source: Gene Ontology annotations
Aspect: biological process
Evidence codes: IBA biological aspect of ancestor; IEA electronic annotation; ISO sequence orthology

Any process that results in the repair of damaged RNA.

Genes annotated directly (1):
- Fto (FTO, alpha-ketoglutarate dependent dioxygenase): involved in, IEA; IBA; ISO

Identifier: GO:0042245
Parent terms: is a RNA metabolic process
